phagosome maturation involved in apoptotic cell clearance (GO:0090386)
Caenorhabditis elegans, WormEnrichr library GO Biological Process AutoRIF

Set type: genes linked to the term through PubMed papers that mention both

Genes (11):
vps-34, bec-1, lst-4, dyn-1, rab-5, arl-8, vps-41, lgg-2, rab-7, lgg-1, piki-1
